Set: PMC2469272__F2
Species: Homo sapiens
Database: Harmonizome dataset PFOCR Pathway Figure Associations 2024
Description: LPS signaling [modified from O'Neill and Bowie () with permission] (Pathway Figure Optical Character Recognition, )
Study: PMC2469272
Link: https://pfocr.wikipathways.org/figures/PMC2469272__F2.html
Set type: pathway
Association: protein-pathway associations extracted from figures in published literature
Measurement: association by literature curation

Genes (8):
- CD14 (CD14 molecule)
- TLR4 (toll like receptor 4)
- TRAF6 (TNF receptor associated factor 6)
- IRF3 (interferon regulatory factor 3)
- TRAF3 (TNF receptor associated factor 3)
- MAL (mal, T cell differentiation protein (MAL blood group))
- IRF7 (interferon regulatory factor 7)
- MYD88 (MYD88 innate immune signal transduction adaptor)
